Organism: Rattus norvegicus
Source: Gene Ontology annotations
Aspect: cellular component
Evidence codes: IBA biological aspect of ancestor

Genes annotated directly (2):
- Noc4l (nucleolar complex associated 4 homolog): part of, IBA
- Nop14 (NOP14 nucleolar protein): part of, IBA

GO term: Noc4p-Nop14p complex
A heterodimer associated with precursors of the eukaryotic small ribosomal subunit, including the 90S preribosome; involved in small subunit biogenesis.
Identifier: GO:0030692
Synonyms: Nop7 complex; Nop7 subcomplex
Parent terms: is a Noc complex; part of 90S preribosome; part of preribosome, small subunit precursor
